tetrahydrofolate biosynthetic process
Gallus gallus, Gene Ontology annotations

The chemical reactions and pathways resulting in the formation of tetrahydrofolate, 5,6,7,8-tetrahydrofolic acid, a folate derivative bearing additional hydrogens on the pterin group.

Identifier: GO:0046654
Synonyms: tetrahydrofolate anabolism; tetrahydrofolate biosynthesis; tetrahydrofolate formation; tetrahydrofolate synthesis
Parent terms: is a folic acid-containing compound biosynthetic process; is a tetrahydrofolate metabolic process
Child terms with annotated genes: 10-formyltetrahydrofolate biosynthetic process (2); tetrahydrofolate interconversion (8)
Aspect: biological process
Evidence codes: IBA biological aspect of ancestor; IEA electronic annotation

Genes annotated directly (3):
- SLC46A1 (solute carrier family 46 member 1): involved in, IEA
- GCH1 (GTP cyclohydrolase 1): involved in, IEA
- DHFR (dihydrofolate reductase): involved in, IEA; IBA

Further genes annotated to more specific terms (8):
- MTHFD1 (methylenetetrahydrofolate dehydrogenase, cyclohydrolase and formyltetrahydrofolate synthetase 1)
- MTHFD1L (methylenetetrahydrofolate dehydrogenase (NADP+ dependent) 1 like)
- MTHFD2 (methylenetetrahydrofolate dehydrogenase (NADP+ dependent) 2, methenyltetrahydrofolate cyclohydrolase)
- MTHFD2L (methylenetetrahydrofolate dehydrogenase (NADP+ dependent) 2 like)
- MTHFR (methylenetetrahydrofolate reductase)
- MTHFS (methenyltetrahydrofolate synthetase)
- SHMT1 (serine hydroxymethyltransferase 1)
- TYMS (thymidylate synthetase)
